# Simpson-Golabi-Behmel syndrome

Organism: Homo sapiens
Source: Orphanet rare diseases and associated genes

A rare X-linked multiple congenital anomalies syndrome characterized by pre- and postnatal overgrowth, distinctive craniofacial features, variable congenital malformations, organomegaly and an increased tumor risk.

Associated genes (2):
- GPC3 (glypican 3): disease-causing germline mutation(s) (loss of function), PMID:10814714 PMID:20301398
- GPC4 (glypican 4): candidate gene tested, (not yet assessed) PMID:21082656 PMID:20301398

Identifier: ORPHA:373
Parent terms: is a Syndromic diaphragmatic or abdominal wall malformation; is a Overgrowth syndrome; is a Macroglossia; is a Syndrome or malformation associated with head and neck malformations; is a Multiple congenital anomalies/dysmorphic syndrome-intellectual disability; is a Syndromic renal or urinary tract malformation; is a Genetic multiple congenital anomalies/dysmorphic syndrome-intellectual disability; is a Polymalformative genetic syndrome with increased risk of developing cancer; is a Genetic syndrome or malformation associated with head and neck malformations; is a Syndromic diaphragmatic or thoracic malformation
